# PTCD2

Organism: Homo sapiens
Source: Enrichr library BioPlex 2017
Set type: proteins that physically interact with the named protein or belong to its complex
Resource: http://bioplex.hms.harvard.edu/

Genes (11):
- VSIG4 (V-set and immunoglobulin domain containing 4)
- APP (amyloid beta precursor protein)
- CLEC14A (C-type lectin domain containing 14A)
- VTN (vitronectin)
- CDH8 (cadherin 8)
- LRP1 (LDL receptor related protein 1)
- SLAMF7 (SLAM family member 7)
- GTF2A1 (general transcription factor IIA subunit 1)
- NTRK3 (neurotrophic receptor tyrosine kinase 3)
- HLA-E (major histocompatibility complex, class I, E)
- SALL2 (spalt like transcription factor 2)
